GO term: nicotinate-nucleotide adenylyltransferase activity
Species: Bos taurus
Database: Gene Ontology annotations
Description: Catalysis of the reaction: nicotinate beta-D-ribonucleotide + ATP + H+ = deamido-NAD+ + diphosphate.
Identifier: GO:0004515
Synonyms: ATP:nicotinate-nucleotide adenylyltransferase activity
Parent terms: is a adenylyltransferase activity
Aspect: molecular function
Evidence codes: IBA biological aspect of ancestor; IEA electronic annotation; ISS sequence or structural similarity

Genes annotated directly (3):
- G5E6K1: enables, IEA
- NMNAT1 (nicotinamide nucleotide adenylyltransferase 1): enables, IEA; ISS; IBA
- NMNAT2 (nicotinamide nucleotide adenylyltransferase 2): enables, IEA; ISS; IBA
